# SRF (serum response factor)

Organism: Homo sapiens
Source: RegNetwork

Targets (1542):
P2RY11 DNAJB13 MIR199A2 C16orf54 CAMK2A NKX6-1 NOC4L EFEMP2 TOP3B FHL2 SLC43A1 CD2BP2 MIR548AO FGF8 MAPKBP1 CXCR1 P2RY2 SPAG7 ARHGEF19 ZEB1-AS1 BATF2 PI4KA HSP90AB1 HAGLR CFAP61
KRAS GSTP1 PCDHA5 SSH3 TSLIG2 MIR299 COMMD8 CERS5 SVIL CACNG6 CBLN1 KCNH2 KDM3A LYRM1 GPR87 ETV4 MCL1 H2BC10 PCDHA8 C1orf105 OR3A4P S100PBP TPST2 CNOT2 SLC39A5
OR4B1 CCDC59 PGD FOSL1 HLA-DMA PSMD3 PCDHA6 HOXC6 ARPC4-TTLL3 KLK8 RND3 TUFT1 MIR4639 ARRB2 CCT8 LINC01013 FAM53C MIR142 IBTK FILIP1L PRELP PDE2A KLHL21 SPN AIM2
MYL2 RBM18 MIR329-1 ATP1A1-AS1 ZNF252P-AS1 S100A5 MID1 KLHL31 CES1 KLK9 DMRTC1B MIR411 UXS1 DNAH7 CPNE1 LEF1 LAG3 PCGF2 CASP6 KDM7A-DT IL21R FRMPD2B PDCD5 CCDC69 LBX1-AS1
MIR22HG PTGER4 EGR2 AGAP2 LONRF1 PLN AFF1-AS1 SOD2-OT1 ANXA3 VPS72 MLN FAM32A OR52E2 WAC-AS1 PTMS ATP2A2 RIF1 LGALS7 PITPNC1 ZNF827 IL2RA DEXI MIR4657 MIR5192 CD48
TRIM3 CIMAP1B KDM2A GRIN3A REXO1L2P RALGPS1 GPR65 NR4A1 JDP2 DALRD3 MIR135B CEP350 RING1 CYB561A3 MIR3158-1 MYL12A FEN1 HLA-DPB1 GARIN6 ZSWIM8-AS1 BANF1 MIR146B MEIS1 DUOXA2 DAPK3
MIR1284 ARFGAP2 GPX1 LYPLA1 CYP46A1 ZNF460 REXO1L1P HPN MIR4736 ZNF367 SOST DYNC1H1 KRT75 GTPBP2 OXCT1 MIR4530 CNN2 MIER3 NRP2 CTSA COX16 DIPK2A RPSA MED25 CASP3
CARINH BRD3OS SDR42E1 DMRTC1 FGD2 CA12 MAPK14 SYNGR4 SLC26A8 NKG7 IL20RB EID1 RAB11B TP53AIP1 FST FARP1 FAM13A-AS1 NAA20 MYH3 SLC7A1 UBE2S SPEN-AS1 KCNG1 HLA-DQB1 SMTN
DFFA EBF3 FUT3 TRDN MIDEAS KLF3-AS1 GRK1 ZEB1 RRP8 ZNF548 SAPCD2 NKX2-1 FLI1 IMMP2L KCNMB1 MIR31 RHCG SINHCAF CDK11B HMX3 LINC03033 PPP1R16A LOC100129534 FOSB ANKRD30BL
MIR1470 MSH3 LPP TENT4A CCDC12 HEY1 RAF1 PEX16 PRM2 DNAJB7 EVA1C CAPZB TMEM184C THUMPD2 DDAH1 ICAM3 LAMA3 ELK1 RUSC1 PTPRC RARB IGFL1 MYADM ATF6 MUSTN1
OPTN DUOXA1 KRT1 NUP214 PRX COL2A1 NPAS2 FXYD1 CRYZL1 GRB14 EIF2A SPATA32 THAP7 FHL5 CENPQ SALL1 HOXC5 ASB1 ZFP36 C4B_2 CUL9 EPB41L2 OR2A42 PCDHA10 KPNA1
SLU7 ENTPD5 RBM14 RAB27A CLIP3 OR10Q1 SNORA15 POLR2C DQX1 PRDM11 MPL LTB4R2 GJB5 DYNC2I1 GABRE ACTRT3 PTCD1 FOSL2 RPS20 SLC4A3 NKIRAS2 ARMH3 CFL1 LAMC3 CPNE5
H3C6 IL1A SNRPB2 FEM1B RPS19BP1 CRKL GPS2 RPS27 H3C7 MIR497HG ZFP57 OCEL1 RHOA FHL3 LINC00900 ID4 VARS2 PRRX1 GBX2 ATXN1 OR2B2 ITIH2 CAPRIN1 MRPS23 MTTP
ADTRP SMN1 SECISBP2 CLHC1 EEF1B2 CUTALP GPC3 BMP10 GIN1 RPL22 AURKA CCNB1IP1 KLC3 HOXA9 LRRC74B KRT6A TGM1 HIRA SF3B6 CRTAM SREK1 PEX1 LGI1 HOXA3 SPRYD7
PML METTL25 ZNF252P CDKN1A CRYBG1 NNAT ACADVL TNFRSF17 DPH1 HLA-DQA1 BCR OR2F2 LSM14B TBXAS1 RGS3 STKLD1 CCL2 NKX2-5 CEND1 LRRC41 C2CD5 PLG ZNF644 RHBDL1 PARN
GPR137 CDIPTOSP PDCD11 ASB2 INHBA-AS1 JAGN1 EGR1 MTCH1 PRR7 STAT5A ZBED11 TRMT6 CAMKV RABGAP1L TNS4 ZNF408 DPY19L3 TRIAP1 SYNGAP1 USP19 NFE2L2 KRT13 H2BC12 GTF2F1 HACD3
AIF1L GTF2I PRDX2 MRRF SRFBP1 MEF2A NCOA3 RNA5SP244 MGMT TNIK RASSF2 FAM217B MFN2 PRAME-AS SLC35D4 TPK1 HMG20B MPPED2 CIMAP1A MRTFA CREBBP BLOC1S1-RDH5 HMGA1 STX10 TEAD1
SARS2 SEC23A GABARAPL2 MIR5001 KLHDC8B TBX15 DDX51 CLDN4 KPNB1 PPP2R5D SLC20A2 MRPL16 CCRL2 ARHGAP1 PPM1A DHRS2 CASP9 TCAM1P PPP1R3F TCF3 RPL21 CTNND1 HLA-DQA2 PDHB RPS26
HAMP HSD17B7P2 EMC9 PKD2 CLDN2 CSMD3 HLA-DRA WWOX KRT5 FBXW7 REG4 LRPPRC H2AC20 CD248 GRHL3 RCN2 BBOF1 FHL1 GGN PDE4DIP WDR1 USH1G IL27 MRPS21 STK16
PRR14 KLK10 TAGLN RPS15A MIR1226 MIR758 NR2F1-AS1 NUP153 CSTB SAMTOR BRCA1 ACTG1 CORO1A TMEM183BP CASP7 TMOD1 SMYD2 EXOSC9 RAET1L SPRR2C MMP9 NPTX2 KLK6 TBC1D10B FGFR1OP2
DNM3OS PTGES3L KCTD11 PTK2B IQANK1 PPIA H1-1 SAMSN1 SP140 SNORA41 ZMAT4 SCN3B CLIC1 FGF10 SSNA1 CD37 MIR21 NR2F1 ZBP1 RANBP1 STAT5B PLXNC1 PLCG2 RACK1 PPM1K
AKIRIN2 NTMT1 CREB1 CDKL5 GSDMA CAPN13 NAPSA TLR7 MB SLC25A4 KRT16 ITGB1BP1 C17orf58 ACTB RBM25 SNORD96A CAPG SRCAP POPDC3 DUSP2 FCER2 WASHC1 ASXL2 SSTR4 NFATC1
KIF1B PLXNA2 SCEL IL36G IRAG1 SYCE2 MIR380 JUND LGR6 NIBAN3 PLEKHB1 SSU72 LZTS1 ITGAL SNORD51 FKBP5 RAB11B-AS1 SAMD14 PYY DANCR PTGES3L-AARSD1 PLA2G15 BRINP1 MIXL1 FMO5
MEG8 VPS28 PRDM1 LRTM1 MYH8 CLEC3A GATA3 CCN2 ATF6B TRPV1 RSRC1 DGKH WASH3P ZSWIM6 AMDHD2 MIR3173 GCLC PDK1 TEX2 RNU6-66P ITIH4 DMKN RXRA LRP10 AFTPH
GPR158 PSCA SPMIP8 KATNB1 BMP15 KRTCAP2 FREM3 GMNC RPL32 ELL2 TRMT2A HOXA5 THAP7-AS1 JUNB AFF1 MYRF CLIC3 GATA4 TTLL5 TNS1 ARPP21 FAXC SYNCRIP SEPTIN2 EMD
RSU1 HYPK MEAF6 CHD4 MED15 HCAR2 OR2A2 QRFP TLE3 FECH DUOX1 SLC13A3 ACTC1 APOM APPL1 OR2A1 ABCC5 DUSP5 TSLIG3C FBXO46 MYOCD TBX22 ENO3 DNAJC5 HNRNPL
YIPF5 TAF5 HLA-DPA1 ARSG GSC HSPA12A HMGXB4 CACNA2D3 EML4 CFAP44-AS1 AP1M1 CYP39A1 PROM2 APIP FOXN3 PRG3 HR ARPC4 SRC DMPK ESS2 WWTR1-AS1 LINC00489 H2AC12 DGKZ
ATP6V0E2-AS1 C1orf116 PJA2 RNF19A LCP1 CSF2 ARHGEF1 SLIRP-OT1 REV3L PLEC LMBR1L THSD4 LENG8 HSP90B3P VPS13D RAPGEFL1 MUS81 GPR55 TAF3 AKAP12 MMP10 VWA3A SH3KBP1 CASP14 MYOD1
VPS26C TICRR ARID1A TRUB2 KRT31 HCST HOMER1 SCP2 AP1G2 RHOBTB3 PBX1 SYNJ2 UMAD1 MIR4719 LINC01347 TFAP2A-AS1 ZBTB18 DUSP21 SYNJ2BP DISP1 MAPKAPK2 PRSS36 PNKP IL12RB1 KRT15
TLR1 HSD11B1 MRPL40 KLHL14 CCDC82 HLA-DMB FIZ1 ZNF93 A2M TMEM151B LINC01132 DCAF8 IRF2BPL SERPINB3 MAP1A HIPK2 LIMA1 SUCLG1 MSS51 PPIL2 PACRG HSPG2 H1-3 YARS1 MIR647
NEUROD1 STON1-GTF2A1L MIR1539 MIR5193 ANAPC2 LRP4 BTBD19 COPS4 CMTR1 NKX3-1 HDLBP TRMT61B EIF2B3 BIRC8 IER2 MPDU1 ZNF529 MIR4284 SOX6 SERPINB5 PIKFYVE AGER BAG2 VAMP4 RTN4
RPS27A MIR329-2 SAXO6 MIR4268 GLIPR2 PPP1R10 IRAG2 KLK7 CPSF4 TMEM167B OCSTAMP GJB4 APOBR CDC45 WHAMM TECPR1 ITGAX LINC-PINT SURF6 AMTN ZNF365 NOD2 H2AC6 ASPA ZER1
UAP1L1 MYO1E PGCKA1 PARP9 TMEM106C IL7 LTBP4 OR2A14 LRRC74BNL SNAP29 NDUFS1 STX4 RRP1 BCLAF3 LAMP1 KLHL27 GP1BB FANCA B4GALT1 MIR5088 ADISSP NALF2 CMKLR2 SERINC5 ZNHIT3
SULT2A1 DCP1B RHOH PDGFA PCNP NSD2 P2RX1 GEM OAF PTGS2 YDJC LRRN2 SNORD61 SURF2 FOXE3 U2SURP OR4X2 PODN SERPINE1 PQBP1 SLC16A14 KMT2B HYAL3 NR2F6 MIR1914
MIR4725 WFIKKN2 ZKSCAN8P1 IL18BP IL4I1 HNMT FKBPL WDR97 PPP1R37 MRTFB UGT1A7 MIR196B IL17B KANSL1 SNORA27 RASAL3 RBM48 BLOC1S1 HS3ST3A1 TNNC1 ACTA1 FERMT2 KIF16B MIR4297 STX12
CDK11A CNGA3 CACNA1G-AS1 NACC1 SPTY2D1 CCN1 CEACAM21 HSD17B8 SORBS1 P2RX6 PPP1R12B H2AC11 EVX2 NOTUM PGK1 ZC3H7A PNMA1 GARRE1 MAT1A PARTICL EGR3 CBLB PLAU POC1B HCG18
GDPD3 ANKRD2 ATXN1L PRRT3 POLD1 MIR26B P2RY8 UBALD1 ST6GALNAC2 LACTB NR1H2 PRKCSH NDUFA5 GEMIN4 H2BC6 LRIG1 TPM4 TCEA1 TUG1 CYB561D1 FBXW5 ZNF280A PLEKHG2 CCDC126 NDUFB6
MAP3K5 PCDHA2 IKZF2 DGKB CSRP1 HSH2D GNE YPEL1 NLRP6 COL9A3 HECTD4 FGL1 EIF2B2 MYL3 H2BC18 ADH1B RBM14-RBM4 FOS ACSM3 OGG1 MIR153-2 RSPH14 LOC606724 KRT18 SHOC2
MLLT6 TMEM95 BLMH CNFN PRUNE2 MATR3 C1QTNF7 RELA PANK4 DSC3 EHBP1 SLC50A1 DCUN1D3 MAF1 KLF7 KLK5 CHD8 CEP15 HOXB9 CD7 MYH14 MIR219A1 WASH5P RPS25 INPP5B
MIR1469 ATF3 HCG17 CNR1 MSX1 SLC4A1 PRKDC DLG2 ACTR8 OR2A9P RAET1K CRIP2 SNORD19B TSPOAP1 NEIL2 GBP2 GPLD1 KDM8 TYW5 CLPTM1L TLR6 MS4A15 TCIRG1 C4A HOXD10
ZBTB42 DDX11L9 UGT1A5 ZIC3 MYOG VWA7 PORCN GATC CDK16 ACTBL2 MIR22 SAMD4A IL5 MIR365B MIR612 HSD11B2 SNORA36C PITPNA VCL UBN1 COX19 OST4 OR2B6 ANKRD39 EHMT2
CLNK EPC2 MS4A1 RAD54L GRK6 IRF2 HEXD PEX13 RAB36 PET117 KCNJ2 TMEM164 C4B CLDN10 CACNG1 DHH PEX14 LINC01011 MAN1A2 YAP1 MIR9-2HG ABL1 DEGS1 GCNT1 KRT6C
KL DICER1 ATP5F1D CEACAM1 CEACAM6 HOXA-AS3 MANSC1 UBE2Q2P1 AFAP1L2 PERP TPM1 HDAC3 TYMP IL32 KLHL3 EHF DKK3 KRTDAP RNF133 SNORD111B ZNHIT2 TP63 UBOX5-AS1 DCTN5 RDH5
H2BC8 CITED1 FAM133B LILRB1 FGD3 SNORD69 EFNA3 BMP4 HIPK1 BCL2L12 NR4A3 SCARNA2 RBPJ DARS1 GTPBP3 NPNT PRIM2 TBC1D14 KIAA1549L HOXC13 STARD13 NKX2-3 MIR4999 LIPC ADM
DENND2B MIR3143 RUBCNL ING4 KIAA0930 PCDH9 MAP3K14 TIGD1 CAP1 NXNL2 ENAH ABCF3 CD19 TRAPPC2B RXRG CCDC71 RPS6KA2 FRG1HP ONECUT2 MIR5187 RASA2 NCOR2 NDUFS5 UTRN PCDHA4
BORCS8 GTF2IRD1P1 ZNF547 POGZ KLK11 LRGUK MCF2L KRT4 MINPP1 NCOA1 SERPINB7 CADM1 BORCS8-MEF2B OR52E4 EGFL8 IL4R CA5A H1-0 IGFL3 GNG8 HSD17B7 RCL1 EMX2 TES VIL1
CCDC116 GGA1 LRP2 LITATS1 MYH6 ZMIZ2 PLP2 MIR1224 MRPS15 PLOD1 FGFR3 HK1 TOX2 TUBB6 KCTD16 PAAF1 FOXP1 ARL6IP1 IL1RN PCDHB4 IL1B CPPED1 H3C2 AHSA2P CASP8
SNORD95 NOL9 PPP2R3B PAGR1 H3C1 MICALL2 SUN2 NKRF SNX2 ATG101 SNX20 CHDH H2BC5 MMP14 CLSPN TMED1 LOC100129917 EIF3B KLHDC10 IL36A CEACAM5 WNK4 MRGPRF PRR34 CCBE1
MIR133A1 SNORA6 SPINDOC SBSN DLGAP1-AS3 ZNF532 PKMYT1 SNORA2B SURF4 SLC8A2 WSB1 YWHAZ HAUS6 LPP-AS2 HLA-DRB1 MIR4449 MIR497 ZCCHC7 PLEKHG6 IGIP MYH9 KRT14 MYO1B CBX3 RBSN
CAPS SMOC1 MIR548F1 ANAPC15 MIR323A TCF4 SRF CWC25 SNORA26 EOGT HSPA13 TRIM69 TASOR H1-6 NRN1L KRT8 NKX2-2 TAOK3 HOPX LSR PCDH12 UGT1A4 GJB3 HDGF PLPPR4
SDF2L1 RORB FMR1 EPHB1 H1-5 ASL HSPB6 HOXD11 LGALS7B PRL ARHGEF34P KCNN1 C2orf69 WDR54 FLG CAPN2 LAT TLR10 FAM171A2 RIMOC1 WNT5A MLST8 GPR132 NBPF1 PTN
PRR22 EIF6 SNORA55 MIR1-2 BARX2 TMEM134 FXYD3 NEU1 IGF2-AS FAM13B SNRPA1 ROCK1P1 GLB1L ZC3H12A ZNF467 CREB3 NPAS4 MAST1 ATXN7 MMP2 KCNIP1 DCLRE1B CEBPB WAC NFYA
DIP2C-AS1 SDE2 KCNE4 RAD51AP2 HSP90AA1 PLIN4 BIN3-IT1 PDLIM5 LILRB3 GADD45G FBRS ELK4 ARC KBTBD12 OR2V2 MIR1266 ERI3 TBL3 STON1 TBX1 FAM163B CRIP1 LINC01220 GPR183 KCNK4
CFTR EGR4 DMD THBS1 RAET1G SLC25A28 INO80 TADA3 GCAT MYEOV MYH11 PALM3 SYNJ2BP-COX16 SYT5 GLIPR1 OR2V1 PYCARD SNORD102 ZNF175 NAA80 OR2A20P MUTYH BCAS1 RBL2 BCL10
NR2F2 MIR219A2 TMEM183A ARSL RNASEH2B-AS1 COG3 WASH2P FLOT1 TCF7 DCTN6 RTL1 ITGB4 POMT1 PALB2 APOA2 ZSWIM4 NPR3 XG SOWAHD PDLIM7 GAS6 TBX18 CHEK1 ARHGAP31 MAP7
FUCA2 PRAME VPS18 CTDSP1 UGT1A10 APP LCAT SATB1 IRF3 EPS15 ITGB7 LOC283299 LINC01305 SLC22A23 P2RY10 IGF2 MIR1197 MYO1D GPT RWDD1 MEGF8 UGT1A3 DYNC2H1 ISG15 PPP1R14C
PAPOLA CLASP2 RUNX3 ACAA2 MAP2K5 EPPK1 SSRP1 OGFOD3 RPL24 RAB31 PAX6 ACTG2 FRMPD2 MIR143 NEXMIF ANXA8 CYP1B1 CREG1 CFAP251 H2AC4 MUL1 MIR4426 CD44 DGCR2 GLT1D1
GINS3 OSBPL10 FAHD2B UGT1A8 PRPF31 TTC39C RIPOR3 TSLIG3A CSNK2A1 EXOC2 MIR1272 C1QL4 LMO7 ERG28 LINC01122 SNX18 AP4B1 KALRN CNST RUNDC1 IER5 ZYX GCSH TTR UGT1A9
PPP2R3A CD79A CALML3 PCDHA11 CSTF1 GNA15 FNDC10 TUSC3 SMAD6 HCG4B PFKFB3 EHD1 WASH7P WWTR1 MIR195 BCAS4 TRAF7 SNORD54 SLC6A2 TMEM25 ELAVL4 MOB3C FAM25G PANX1 RNH1
FMN2 TYW2 PDE4D MGRN1 SUMF2 SERTAD1 PRSS57 CCDC86 MYL9 PHF19 METTL6 TSPAN2 PELO LSM5 VPS52 CSNK2B ST8SIA2 PSMB9 RECQL5 NOP10 PSMA1 CSTF3-DT ACOT7 PDCL3 SERPINB2
PRM1 WIZ SND1 UFL1 ITGA1 PURA ARPC1A MTRNR2L1 COL9A1 FAM25C PRODH2 RPS6KA1 TERC UBL4A PLAC8 OGT RMRP MYL11 ITGB1BP2 RBM42 ZFHX2 PLD2 ERBB3 CTNNB1 H2BP1
FAN1 PLPP3 PMF1 BZW2 ADH6 H4C4 RPL21P28 MAPK1 SERPINB13 DCAF17 OGN ETFB IRX2-DT LINC00314 ETS2 FXN ZEB2
